hemolymph
Homo sapiens, Harmonizome dataset TISSUES Text-mining Tissue Protein Expression Evidence Scores

The circulatory fluid of various invertebrate animals that is functionally comparable to the blood and lymph of vertebrates. (BRENDA Tissue and Enzyme Source Ontology, BTO_0000572)

Set type: tissue
Association: protein-tissue associations from automated text-mining of biomedical literature
Measurement: association by text-mining

Genes (244):
SERPINB1, PGLYRP1, LYZ, NPS, TREH, ADSL, MFF, TYR, MPC2, MGAM, DNAH8, TTC3, SOD2, FTH1, LAP3, TMEM132D, BICD1, TRMU, MPC1, FTL, INS, FCN3, SP2, FARP1, PYGB,
PYGL, FCN2, PYGM, SERPINB8, DDC, LBP, SPG7, CTSG, IGSF1, FAM168A, APOL3, GSTA3, GSTA4, GSTA2, ACP3, GSTA1, LGALS4, PGLYRP2, DNAJC7, CST4, PPIL2, CDIPT, FUS, FRRS1L, ZFYVE9,
CAT, BCHE, ACHE, USP1, PELO, LDLR, CLEC3A, RPL24, HYLS1, SART1, CLEC2B, SPATS2L, HRG, CLEC10A, NPEPPS, C3, TF, YJU2B, HSPD1, IGHV3-30, BIRC8, TSPO, ASPN, ANK1, GPR45,
GPHB5, REL, PSPC1, CIB1, GYPE, ALB, MME, A4GNT, ITGA2, DNAJA2, CTSS, XDH, PGLYRP4, AGO1, B3GNT1, GOLGA4, RBM14, BMP6, RPL10, MAF1, GLUL, EEF2, KIF22, PPP1R14A, OTUB1,
GOT1, ACE, CTSB, ALPG, ALPL, CTSL, ALPP, ATE1, SLC25A20, C11orf58, SGSM3, CRH, GPHA2, THADA, EXOSC8, CD101, GK, CTSF, GOT2, PLA2G1B, CNGA1, PRTN3, BBX, RHEB, MATR3,
ATP11A, TPM1, LUZP6, GPX5, ZMPSTE24, GPX4, CYP4A22, TMPRSS15, AFG2A, GPX1, IDH2, PLBD2, CANX, SYPL1, LPP, CRP, MPEG1, CST1, HACD3, MGAT5, P4HB, ATP6AP2, NAA15, LATS1, CALR,
MDH2, POMC, PLA2G2A, LYPLA1, MDH1, CCK, TSC1, LY96, CAPNS1, PGLYRP3, SELENOM, SLC26A5, PAM, SH2B1, DECR1, HNRNPM, SCP2, SPAG7, GDI2, SCG5, FES, RRAS2, KLF11, SERPINA4, MAN1A1,
SULT4A1, EIF4G1, PIWIL1, GPR148, GLB1, AOX1, SRI, RPS6KB1, STK16, COLEC12, UBE2H, PLA2G10, DBI, PRSS1, HSPA5, NALF2, CDK20, BBS2, CFHR1, ELANE, CP, CTRL, GSR, HMGA1, MSTN,
CD93, SOD3, LSM4, CFAP74, FXYD3, ERP29, CWC15, ATP5PF, EIF4E, MELTF, BAIAP2, CBLIF, LSAMP, HSPA4, GNMT, KRTAP1-3, HK1, KRTAP1-1, NBPF1, BLVRB, TSC2, BOLL, PRDX4, CYP4A11, DSCAM,
MECOM, WRNIP1, MYB, TOLLIP, KLF10, ARL6IP5, GAST, MYL3, TMEM245, CSN1S1, PEMT, ZFP36, KAT5, RFC1, FEV, KIRREL1, PNN, HHEX, BMP4
